GO term: hydrolase activity, hydrolyzing O-glycosyl compounds
Species: Aspergillus nidulans FGSC A4
Database: Gene Ontology annotations
Description: Catalysis of the hydrolysis of any O-glycosyl bond.
Identifier: GO:0004553
Synonyms: O-glucosyl hydrolase activity
Parent terms: is a hydrolase activity, acting on glycosyl bonds
Child terms with annotated genes: lysozyme activity (4); beta-fructofuranosidase activity (1); chitinase activity (24); poly(ADP-ribose) glycohydrolase activity (2); polygalacturonase activity (14); cellulase activity (6); mannosidase activity (24); galactosidase activity (16); glucosidase activity (57); trehalase activity (2); fucosidase activity (3); hexosaminidase activity (4); amylase activity (5); cellulose 1,4-beta-cellobiosidase activity (4); chitosanase activity (2); alpha-L-rhamnosidase activity (4); xylan alpha-1,2-glucuronosidase activity (1); oligoxyloglucan reducing-end-specific cellobiohydrolase activity (1); licheninase activity (1); alpha-L-arabinofuranosidase activity (7); arabinan endo-1,5-alpha-L-arabinosidase activity (4); glucuronidase activity (2); galacturan 1,4-alpha-galacturonidase activity (4); fructan beta-fructosidase activity (1); beta-glucanase activity (4); alpha-D-xyloside xylohydrolase activity (1); xylanase activity (7)
Aspect: molecular function
Evidence codes: IBA biological aspect of ancestor; IDA direct assay; IEA electronic annotation; IMP mutant phenotype

Genes annotated directly (6):
- agdD: enables, IDA PMID:16844780; IEA
- aguA (alpha-glucuronidase aguA): enables, IDA PMID:16844780
- ANIA_03369 (protein clrB): enables, IMP PMID:22532664
- ANIA_05808 (protein clrA): enables, IMP PMID:22532664
- ANIA_07402 (protein glaB): enables, IBA
- ANIA_11143 (uncharacterized protein): enables, IBA

Genes annotated directly: enables, IEA (128):
ANIA_03883, ANIA_06819, ANIA_08481, ANIA_10375, ANIA_05361, ANIA_08477, bglK, chiB, be1, ANIA_02463, ANIA_11233, celB, exg1, ANIA_01273, manE, ANIA_03309, ANIA_02824, manD, mndB, ANIA_07120, abnB, manA, ANIA_05454, cbhB, mndA,
ANIA_07401, ANIA_10935, cbhC, ANIA_00541, abnC, eglA, eglB, ANIA_03837, xlnD, ANIA_02709, bglA, lacB, ANIA_11059, bglC, ANIA_03201, ANIA_00194, abnD, ANIA_07313, ANIA_10838, ANIA_10779, bglE, ANIA_00933, ANIA_02424, ANIA_00549, xlnB,
ANIA_00299, utr2, ANIA_09390, ANIA_02804, ANIA_01502, ANIA_06620, ANIA_01870, ANIA_00245, ANIA_00509, bglO, ANIA_00022, cbhA, ANIA_11054, ANIA_07864, btgC, bglN, ANIA_10124, exgD, ANIA_08068, aglB, bglI, bglH, bglF, ANIA_03336, bglM,
ANIA_02599, bglG, xlnC, ANIA_00517, ANIA_02217, ANIA_05077, ANIA_06388, bglB, btgE, ANIA_07275, ANIA_09183, aglD, ANIA_02533, ANIA_09166, ANIA_02633, ANIA_03360, xgeA, ANIA_10919, ANIA_03326, ANIA_00280, eglC, ANIA_02395, bxlB, ANIA_07613, ANIA_06948,
ANIA_06751, ANIA_01043, ANIA_03053, ANIA_01332, xlnA, ANIA_10502, scw4, manF, bglL, chiA, ANIA_02664, abnA, ANIA_02690, exgB, ANIA_01416, bglJ, ANIA_02356, lacA, ANIA_03914, ANIA_03013, manC, bgt1, bglD, ANIA_01477, ANIA_03200,
ANIA_05012, agl8, manB

Genes annotated directly: enables, IBA; IEA (4):
- ANIA_03504 (putative alpha-glucosidase)
- agdC (protein agdE)
- ANIA_08953 (protein agdB)
- ANIA_02017 (protein agdA)

Further genes annotated to more specific terms (84):
- abfA
- abfB
- abfC
- afcA
- aglC
- aglG
- ams1 (alpha-mannosidase)
- AN8327
- ANIA_00221 (glycoside hydrolase family 18 protein)
- ANIA_00383 (putative mannan endo-1,6-alpha-mannosidase dfgE)
- ANIA_00393 (putative mannan endo-1,6-alpha-mannosidase dfgC)
- ANIA_00472 (endo-1,3(4)-beta-glucanase engA)
- ANIA_00551 (glycoside hydrolase family 47 protein)
- ANIA_00711 (uncharacterized protein)
- ANIA_01604 (protein agnE)
- ANIA_02018 (protein amyA)
- ANIA_02045 (glycoside hydrolase family 47 protein)
- ANIA_02719 (lysozyme)
- ANIA_02953 (endo alpha-1,4 polygalactosaminidase)
- ANIA_03049 (putative mannan endo-1,6-alpha-mannosidase dfgD)
- ANIA_03308 (protein amyD)
- ANIA_03388 (protein amyF)
- ANIA_03415 (ADP-ribosylglycohydrolase family protein)
- ANIA_03566 (mannosyl-oligosaccharide 1,2-alpha-mannosidase mns1C)
- ANIA_03733 (protein mns1A)
- ANIA_03774 (alpha/beta hydrolase)
- ANIA_03790 (protein agnB)
- ANIA_03860 (lytic polysaccharide monooxygenase auxiliary activity family 9 protein)
- ANIA_03874 (protein aglF)
- ANIA_03991 (glycoside hydrolase family 88 protein)
- ANIA_04010 (ADP-ribosylglycohydrolase family protein)
- ANIA_04507 (protein amyC)
- ANIA_04686 (putative chitosanase)
- ANIA_04825 (glycoside hydrolase family 55 protein)
- ANIA_04843 (oligo-1,6-glucosidase agdG)
- ANIA_04852 (glycoside hydrolase family 55 protein)
- ANIA_05061 (protein xgeB)
- ANIA_05161 (uncharacterized protein)
- ANIA_05306 (uncharacterized protein)
- ANIA_05748 (glycoside hydrolase family 47 protein)
- ANIA_06286 (uncharacterized protein)
- ANIA_06324 (protein amyE)
- ANIA_06405 (putative secreted glycosyl hydrolase)
- ANIA_06470 (lysozyme)
- ANIA_06673 (protein afcB)
- ANIA_07151 (protein rhaE)
- ANIA_07349 (protein mutA)
- ANIA_07869 (uncharacterized protein)
- ANIA_08154 (endo alpha-1,4 polygalactosaminidase)
- ANIA_08392 (protein aglE)
- ANIA_08421 (putative mannan endo-1,6-alpha-mannosidase dfgB)
- ANIA_08465 (protein rhaF)
- ANIA_08480 (uncharacterized protein)
- ANIA_08969 (lysozyme)
- ANIA_09042 (protein agnC)
- ANIA_10060 (putative glycogen debranching enzyme Gdb1)
- ANIA_10274 (putative exo-polygalacturonase)
- ANIA_10345 (glycoside hydrolase family 76 protein)
- ANIA_10376 (glycoside hydrolase family 95 protein)
- ANIA_10420 (glycoside hydrolase family 13 protein)
- ANIA_11051 (uncharacterized protein)
- ANIA_11063 (putative class III chitinase)
- ANIA_11064 (glycoside hydrolase family 71 protein)
- ANIA_11078 (uncharacterized protein)
- ANIA_11163 (uncharacterized protein)
- ANIA_11626 (putative extracellular exo-polygalacturonase)
- axhA-1
- axhA-2
- cwh41 (mannosyl-oligosaccharide glucosidase)
- eglD (putative endoglucanase)
- exgO (exo-beta-1,3-glucanase Exg0)
- galA
- mns1B
- pgaB
- pgaD
- pgaX-1
- pgaX-2
- pgxB (protein pgxB)
- rhgA
- sun1 (SUN family protein UTH1)
- treA (acid trehalase treA)
- treB
- xgcA
- xghA
